Organism: Mus musculus
Source: Gene Ontology annotations
Aspect: biological process
Evidence codes: IBA biological aspect of ancestor; IDA direct assay; IEA electronic annotation; ISO sequence orthology

Genes annotated directly (4):
- Odc1 (ornithine decarboxylase, structural 1): involved in, IDA PMID:24967154; IBA; ISO; IEA
- Azin1 (antizyme inhibitor 1): involved in, IBA
- Paox (polyamine oxidase (exo-N4-amino)): involved in, IEA; ISO
- Azin2 (antizyme inhibitor 2): involved in, IBA

GO term: putrescine biosynthetic process
The chemical reactions and pathways resulting in the formation of putrescine, 1,4-diaminobutane; putrescine can be synthesized from arginine or ornithine and is the metabolic precursor of spermidine and spermine.
Identifier: GO:0009446
Synonyms: putrescine anabolism; putrescine biosynthesis; putrescine formation; putrescine synthesis
Parent terms: is a polyamine biosynthetic process; is a putrescine metabolic process
